regulation of mitotic spindle organization
Canis lupus familiaris, Gene Ontology annotations

Any process that modulates the rate, frequency or extent of the assembly, arrangement of constituent parts, or disassembly of the microtubule spindle during a mitotic cell cycle.

Identifier: GO:0060236
Synonyms: regulation of mitotic spindle organisation
Parent terms: is a regulation of spindle organization
Regulates: regulates mitotic spindle organization
Child terms with annotated genes: regulation of mitotic spindle assembly (14)
Aspect: biological process
Evidence codes: IBA biological aspect of ancestor; IEA electronic annotation

Genes annotated directly (2):
- ANKRD53 (ankyrin repeat domain 53): involved in, IBA; IEA
- FSD1 (fibronectin type III and SPRY domain containing 1): involved in, IBA; IEA

Genes annotated directly: involved in, IEA (9):
DYNC1H1, BORA, NUP62, NUMA1, TPX2, PSRC1, CLTC, DCTN1, GNAI1

Further genes annotated to more specific terms (14):
CHMP2A, DRG1, CEP97, HSPA1A, CHMP7, CCSAP, CHMP2B, PLK1, CHMP3, CHMP4C, NAT9, TPR, CHMP1A, CHMP4A
